diphosphoinositol-polyphosphate diphosphatase activity
Saccharomyces cerevisiae S288C, Gene Ontology annotations

Catalysis of the reaction: diphospho-1D-myo-inositol polyphosphate + H2O = 1D-myo-inositol polyphosphate + phosphate.

Identifier: GO:0008486
Synonyms: diphospho-myo-inositol-polyphosphate diphosphohydrolase activity; diphosphoinositol polyphosphate phosphohydrolase activity; diphosphoinositol-polyphosphate phosphohydrolase activity
Parent terms: is a pyrophosphatase activity
Child terms with annotated genes: inositol diphosphate tetrakisphosphate diphosphatase activity (2); inositol bisdiphosphate tetrakisphosphate diphosphatase activity (2); inositol diphosphate pentakisphosphate diphosphatase activity (4)
Aspect: molecular function
Evidence codes: IDA direct assay; IEA electronic annotation; RCA reviewed computational analysis

Genes annotated directly (2):
- DDP1 (polyphosphatase DDP1): enables, IDA PMID:10419486; IEA; RCA (part of inositol phosphate biosynthetic process; occurs in cytosol; has input water; has input 5,6-bis(diphospho)-1D-myo-inositol tetrakisphosphate; has output hydrogenphosphate); RCA (part of inositol phosphate biosynthetic process; occurs in cytosol; has input water; has input 1-diphospho-1D-myo-inositol 2,3,4,5,6-pentakisphosphate; has output hydrogenphosphate)
- SIW14 (putative tyrosine protein phosphatase SIW14): enables, IEA

Further genes annotated to more specific terms (3):
OCA2 OCA5 VIP1
